PMC5831949 F3
Homo sapiens, Enrichr library PFOCR Pathways 2023

Study: PMC5831949
Set type: genes read from a pathway figure of a published paper
Resource: https://pfocr.wikipathways.org/

Genes (26):
CCR2, MET, IL6ST, KDR, CCL2, LEPR, MPL, EDA, AMH, TNF, EDAR, GH2, FAS, SP7, CCL12, LTA, CNTFR, EGF, ILK, INHBC, CCL25, CCL23, UBC, LIF, PRLR,
GHR
